Organism: Pseudomonas aeruginosa PAO1
Source: Gene Ontology annotations
Aspect: biological process
Evidence codes: IBA biological aspect of ancestor

Genes annotated directly (1):
- PA2549 (hypothetical protein): involved in, IBA

GO term: cellular response to pH
Any process that results in a change in state or activity of a cell (in terms of movement, secretion, enzyme production, gene expression, etc.) as a result of a pH stimulus. pH is a measure of the acidity or basicity of an aqueous solution.
Identifier: GO:0071467
Parent terms: is a response to pH; is a cellular response to abiotic stimulus
